Organism: Homo sapiens
Source: Harmonizome dataset NURSA Protein Complexes
Set type: protein complex
Association: protein-protein complex associations by identification of protein in complex recovered using IP-MS
Measurement: protein complex by immuno-precipitation followed by mass spectrometry

Genes (81):
RPS14, HSP90B1, DDX5, HSPA8, NUMA1, SMC1A, TJAP1, GLYR1, HDLBP, DNAJA1, MRGBP, HSPA1L, RPL8, LMNA, MAD1L1, NOM1, H2AC8, PPP2R3B, RIF1, TARDBP, ELAVL1, NUDC, HSPA5, RUVBL1, DMAP1,
TUBA3E, ARCN1, KPNA1, KHDRBS1, YEATS4, EEF1A2, TANC2, RPL19, HNRNPU, EIF4A3, HNRNPM, EP400, KPNB1, NIBAN2, TRRAP, IQGAP1, ACTC1, TUBA1B, NES, PUF60, ACTB, NOLC1, VIM, MATR3, HSPA1B,
PCBP1, RRP12, PNO1, BRD8, CLASP1, ILF3, HNRNPK, RPL7A, FEN1, CKAP5, PCBP2, NUP153, PTBP1, MOB1A, SAMHD1, ACTL6A, NUP93, GTF2I, TRIP13, PARP1, NDRG1, HSP90AA1, HSPD1, EEF1A1, TOP2A,
EIF4A2, TUBB, TUBB4B, RUVBL2, NPM1, DDX17

Set: BL1232 (BRD8)
